# GOCC_INSULIN_RECEPTOR_COMPLEX

Organism: Homo sapiens
Source: MSigDB 2026.2.Hs, GO cellular component

insulin receptor complex

Members (5):
- INSR (insulin receptor)
- INSRR (insulin receptor related receptor)
- IRS1 (insulin receptor substrate 1)
- INS (insulin)
- IGF1R (insulin like growth factor 1 receptor)

Exact source: GO:0005899
